# external side of apical plasma membrane

Organism: Drosophila melanogaster
Source: Gene Ontology annotations
Aspect: cellular component
Evidence codes: IDA direct assay

The leaflet the apical region of the plasma membrane that faces the extracellular side of the cell, including any protein embedded in, attached to, or peripherally associated with it.

Genes annotated directly (1):
- Cht2 (Chitinase 2): located in, IDA PMID:32770153

Identifier: GO:0098591
Parent terms: is a external side of plasma membrane; part of apical plasma membrane
